microRNA set: negative regulation of reactive oxygen species biosynthetic process (GO:1903427)
Species: Rattus norvegicus
Database: miEAA, GO Annotations mature

microRNAs (1):
- rno-miR-21-5p
